# High Grade Glioma

Organism: Homo sapiens
Source: Harmonizome dataset DisGeNET Gene-Disease Associations
Set type: disease
Association: gene-disease associations curated from genetic association studies
Measurement: genetic association by data aggregation from genome-wide association and other genetic association studies

Genes (170):
PTPN11, ADA2, EFS, GADD45A, MCM2, MGMT, CXCL8, THY1, IL1B, CPEB1, ROS1, SMUG1, SIGLEC7, TGFBI, PDCD1, CTNNB1, RTEL1, USP9X, BCL2L11, ALB, CD109, SERPINA1, GOPC, CCNO, EPAS1,
PROM1, H3-3A, DUSP5, PXN, SOD1, TFPI2, CD34, FLT1, NOTCH3, KIF23, LAMP1, HCLS1, ERCC1, CDKN2A, SOX17, IL2RB, LAT, NTRK1, NFKBIA, MAPK1, H3-3B, MMP1, RAB27B, TCF4, FBXO17,
TERF2IP, IL4R, CALCA, PLCB1, RB1, TPM3, DSC3, CD276, ANXA2, CXCR4, PAEP, KHSRP, HOXA13, RAP1A, PIK3CA, PIK3CB, IFNB1, KDM6B, BRMS1L, TNFRSF1B, CCL5, FUT4, PTGS2, PEBP1, NUDT21,
VCAN, PIK3CG, NOB1, SOX2, HOXA9, STK11, BCL6, XPO1, PIK3CD, SIX1, TNC, AKT1, PECAM1, WEE1, HOXA10, TCF3, PSIP1, CPEB4, MET, VEGFA, ERBB2, IGFBP2, CREB3L1, GADL1, TNF,
UBE2N, PDE4C, TGFB2, FOXM1, EPHB2, RND3, KDR, UBE2S, EGFR, PEA15, CSF2, TLR9, AZIN2, CUX1, F2RL1, CD200, NGFR, ZMYND10, WWTR1, MAPK3, SERPINF1, SATB1, PDGFRA, CXCL14, UCHL1,
PTEN, PTN, GDNF, NTRK3, ICAM1, FGFR1, EMP3, IDH1, TCF7L2, GFAP, RBPJ, MELK, ALDH1A3, RABGEF1, CD274, NES, STC1, F3, SOX7, EGR1, MSI1, AKT2, BDNF, CD93, CALCR,
BRAF, E2F1, NLGN3, STAT3, HHLA2, TSPO, ITGA7, FOLH1, FAT1, CBX7, CHI3L1, HIF1A, TP53, ACVR1, CDK7, ECT2, IDH2, MTHFR, MYC, AKT3

Link: https://www.disgenet.org/browser/0/1/0/C4722099
